# Stard13

Organism: Mus musculus
Source: miEAA, miRTarBase mature

microRNAs (4):
- mmu-miR-190a-5p
- mmu-miR-19b-3p
- mmu-miR-223-3p
- mmu-miR-301b-3p
